# Graves Ophthalmopathy

Organism: Homo sapiens
Source: miEAA, HMDD precursor

microRNAs (3):
hsa-mir-146a, hsa-mir-155, hsa-mir-224
